cytidine kinase activity
Sus scrofa, Gene Ontology annotations

Catalysis of the reaction: ATP + cytidine = ADP + CMP.

Identifier: GO:0043771
Parent terms: is a nucleoside kinase activity
Aspect: molecular function
Evidence codes: IEA electronic annotation

Genes annotated directly (3):
- UCK2 (uridine-cytidine kinase 2): enables, IEA
- UCKL1 (uridine-cytidine kinase 1 like 1): enables, IEA
- UCK1 (uridine-cytidine kinase 1): enables, IEA
